Organism: Rattus norvegicus
Source: Alliance of Genome Resources disease annotations
Evidence codes: IEA electronic annotation; IEP expression pattern

Associated genes (2):
- Bax (BCL2 associated X, apoptosis regulator): marker, IEP PMID:20968180
- Ifng (interferon gamma): implicated via orthology, IEA based on IFNG (Hsa)

Further genes annotated to more specific terms (31):
Gjb2, Gjb1, Hspd1l1, Psmb9, Ctla4, Icam1, RT1-Db1, Lrp2, Gja1, Il4, RT1-Db2, Tlr3, Cd40, Cat, RT1-B, Tbx21, Mbl2, RT1-Da, Cd40lg, Tshr, Fas, Zfat, RT1-Ba, Hspd1, Bank1,
Ptpn22, Il6, Gata3, Esr2, RT1-Bb, Tg

Disease: thyroiditis
Inflammatory diseases of the THYROID GLAND. Thyroiditis can be classified into acute (THYROIDITIS, SUPPURATIVE), subacute (granulomatous and lymphocytic), chronic fibrous (Riedel's), chronic lymphocytic (HASHIMOTO DISEASE), transient (POSTPARTUM THYROIDITIS), and other AUTOIMMUNE THYROIDITIS subtypes.
Identifier: DOID:7166
Parent terms: is a thyroid gland disease; is a Inflammation
Child terms with annotated genes: autoimmune thyroiditis (32)
